Carcinoma, Pancreatic
Homo sapiens, miEAA, HMDD precursor

microRNAs (73):
hsa-let-7a-5p, hsa-let-7f-5p, hsa-mir-10b, hsa-mir-1178, hsa-mir-1179, hsa-mir-125a, hsa-mir-127, hsa-mir-129-1, hsa-mir-1291, hsa-mir-1301, hsa-mir-132, hsa-mir-144, hsa-mir-155, hsa-mir-15a, hsa-mir-15b, hsa-mir-17, hsa-mir-181a-2, hsa-mir-181b-1, hsa-mir-181d, hsa-mir-182, hsa-mir-183, hsa-mir-18a, hsa-mir-191, hsa-mir-193a, hsa-mir-195,
hsa-mir-200a, hsa-mir-200b, hsa-mir-200c, hsa-mir-203a, hsa-mir-204, hsa-mir-20a, hsa-mir-21, hsa-mir-210, hsa-mir-214, hsa-mir-215, hsa-mir-216a, hsa-mir-22, hsa-mir-221, hsa-mir-222, hsa-mir-224, hsa-mir-23a, hsa-mir-25, hsa-mir-27a, hsa-mir-29c, hsa-mir-301b, hsa-mir-30a, hsa-mir-323a, hsa-mir-33a, hsa-mir-345, hsa-mir-34a,
hsa-mir-373, hsa-mir-374a, hsa-mir-375, hsa-mir-377, hsa-mir-378a, hsa-mir-429, hsa-mir-449a, hsa-mir-451a, hsa-mir-4787, hsa-mir-483, hsa-mir-484, hsa-mir-485, hsa-mir-489, hsa-mir-502, hsa-mir-506, hsa-mir-601, hsa-mir-642b, hsa-mir-663a, hsa-mir-874, hsa-mir-885, hsa-mir-940, hsa-mir-96, hsa-mir-99b
